# superficial stratum of JcPL

Organism: Mus musculus (genes given as human orthologs)
Source: Harmonizome dataset Allen Brain Atlas Adult Mouse Brain Tissue Gene Expression Profiles
Set type: tissue
Association: gene-tissue associations by differential expression of gene across tissues
Measurement: gene expression by in situ hybridization

High expression (777):
IL10 BZW1 TSPAN32 UBALD2 NR1I3 SEPTIN10 SLC15A1 VPS18 DBNDD2 HDAC2 SLC16A13 TSPOAP1 OR4Q3 SAMM50 NDUFS3 GRXCR1 SYDE1 ATP2C1 FAM174A CDH19 ABCC8 BCL7A PTPRE NAGS LIPF
RASL10A RAB33B PABPC5 MRI1 GBP6 SLC22A13 ARCN1 BTC CHSY1 FGFBP3 IL18R1 CEL LGALS4 TNFRSF25 HAS1 EHD1 AXDND1 OTOP3 REEP2 BLTP2 RPL18A SEC24D DMRT1 RBPJL SMIM1
DPY19L2 THOC1 TXK RNASE9 PHEX MAP7D3 TRPA1 AREL1 OR51A7 MICALL2 IKZF5 GON4L PEA15 NOXRED1 ARV1 CTSF TRAPPC14 CLVS2 EZH1 YME1L1 POU4F2 PIAS2 PROX1 MAD2L1 CNOT10
TOMM6 SLC25A45 BLM SND1 LZTR1 SPON1 ADGRF5 SLC26A1 HDAC1 CYP7B1 SLC30A1 CIITA BARX1 ANKRD22 HEPHL1 FBXL21P REV1 GGN ZBTB6 ERP27 CDON TNFRSF18 C12orf57 COPS7B DCAKD
DOK7 KMT5A SPMIP8 TMEM41A NCK1 RIPK2 LILRA5 KIF4A CDC40 GPR146 CPSF6 GPR15 DKK1 EIF5A ZFAND2B RPE EIF3H NOD2 MRC1 SLC22A25 RPL37 TMOD4 GDF15 UGT1A1 ZBTB17
PRDM11 UNC45B CCDC110 WIPI1 MEIOB CXCL6 AP4E1 CERS6 TBC1D22A RAB28 C19orf67 GRP KRT39 SCAF11 OR4D5 MIB2 FYCO1 ARL1 PJA2 SEPTIN12 SIRT1 SLC34A3 NOP2 TCF12 MUSTN1
MS4A8 TGIF2 HINFP SLC39A6 ARK2N PDS5A IL1RAP RINT1 IL12RB2 PKIA SPINT4 BAG4 EIF3L MCM6 LRIG3 HSF2BP NTF3 TMEM120A RCC2 RPL27A ANKRD40 POLE SHISA9 NDUFS4 CLP1
LRRC19 PROS1 YBEY CXCL12 SLC10A6 PPP2R5D ENAM SHMT2 TNFAIP2 TMEM82 FIGNL1 SYCE2 PHIP PDXP SERPINB13 CNOT3 LCN2 NALCN NDRG4 CRY1 PROX2 COL4A6 SLC13A3 NANS ANTXR1
NCBP3 CCDC159 ADAM12 NID1 MYLIP C1orf52 TANC1 MARVELD2 TOR1B P2RX7 TSPO2 ZNF580 SEMA3F BCAS1 STON1 CIMIP4 DDX4 ICAM2 PFN4 GANAB FKBP5 CRYBB3 ELMO2 TRMT10B MNT
BPIFB3 SELENBP1 TRMT44 ALX1 MED17 CCDC51 EP400 GPR33 VPS35 HECA STK33 KRTDAP KANSL1 SLC29A1 UNC80 CCDC146 RAD51D AIFM1 ST3GAL1 OR52B2 ZDHHC11 TDO2 RMP64 ORMDL1 JMJD6
SLITRK3 BANF1 TRIM9 FAM110C TRRAP NLRP4 PRKAG3 EFTUD2 TOX ZSWIM4 NSF CCDC85A SPICE1 GID4 SUPT5H ANKDD1B FAT4 BMPR1A GARIN5B PRF1 CARD11 NBEA DTX3 MRGPRX1 NIM1K
SLC38A5 PLPP5 GYS2 NFYC CAVIN4 SOCS4 TLE1 ADAMTSL1 HS2ST1 MEOX2 DNAL4 ITPKA C5AR2 GDPGP1 SEPTIN6 KLHL22 GFOD1 KCTD4 ZSWIM8 BPTF SLC14A2 CCDC12 FGF21 PLA2G4E PRDM5
SACK1F LIMA1 BLOC1S4 CYB5D2 CLK4 FAM163B SH3BP5 ANKH SERPINB12 CHFR CHST11 MYL9 MECOM ZCCHC7 LMNB2 UXT VPS45 NUP85 TAAR2 BMP5 VCAM1 OR10A2 DGKA PGM5 RIN1
CDK5R1 PALLD USP4 TLR2 CIP2A MS4A3 CCDC117 BAZ1B MRPS9 ADGRF4 ZNF362 SLC30A8 SLC6A13 DPYS PPFIA2 WDR91 OSER1 SLC25A53 ARSB DPY19L4 CUZD1 C1orf116 RNASEH2B CKMT2 OR4D6
SLC7A11 ZFP41 TMEM174 ACTRT3 MVP ANGPTL7 TANGO2 PPP1R26 ZP3 KPNA4 MAP3K12 CRLF1 NOL4L BTBD9 ZNF567 KLF13 NUP160 MOCS3 CTBP2 CPA6 ACKR5 CHRNA9 CCDC166 MICAL2 ODAPH
HACL2 FBXL7 NOTCH3 POP7 ANKRD10 IL38 LTBP4 ZNF778 CPOX IRAG1 DUSP23 GLIS3 TAB2 ZMAT1 NR2E3 SENP2 NSD2 SREK1 FGR OR4E2 NXNL2 MAP3K14 RRAS2 MPHOSPH10 DUSP12
KLC3 KIRREL3 FBH1 TTC21B USP36 ATL2 TSEN2 C1QL2 YOD1 MYO3B CES4A WAC FCER1A C2CD4A PPP1R3A NEO1 WDR44 ACTN2 CRISP1 ADAMTS14 LCT GPC4 IL25 LYZ RPRD1A
HES3 RRP9 TAS2R1 RNF141 AGFG1 PARP12 CA3 ZC3H7B ERCC6L2 ATP5MC1 TMEM61 LRG1 CHD3 TMEM139 MRPL24 MMP23B ANAPC16 SMNDC1 SPIC DCAF6 PLCZ1 FCGR2A SLC38A11 TNNT1 MFSD2B
S100A1 CCL20 TPO FKBP10 SRGAP1 AKAP3 FGF8 FAM161B ATL3 HAUS7 SF3A3 CYP2C9 AMDHD1 THBS3 TRIM68 EPHX3 ZMAT4 ELL3 RNF8 KIRREL1 KCNC2 RBL1 BMX UBE2I DTD2
PLK5 UQCC6 SLC41A2 CNOT6 LRP4 PQBP1 PLEKHA4 MYOG GCAT CAPG MBTD1 WDR43 SPINDOC SLC71A2 GNA12 NUDT13 SMARCC2 FITM1 SLC25A26 CCL25 NTNG1 KIAA0825 SLC7A14 SLC4A7 TULP1
PRKD2 ZNF317 ZNF804A SH3GL1 RHOH FHIT DSP CARM1 ATM VWDE MYOC PM20D2 INAVA POPDC1 FUCA1 RBL2 SLC25A41 TCF7L2 PCNX1 TGS1 ETV2 ARAP2 NME4 SEC31B FPGT
EGR4 PPP1R11 DEUP1 FOXA2 RAP1GAP SEC14L3 RSPO1 BTBD6 RFTN2 SPHK2 SLC23A2 TKTL2 LBR ZBTB20 FPR2 ANGPTL2 AP3D1 GJB6 NSUN7 PPIF LAMA1 TEX55 WNT3A NPR2 PP2D1
TLX3 IRAK1BP1 PIGH MINDY3 ARHGAP6 SMCR8 VSTM4 GRID2IP SKIC2 KATNB1 CP MGAT5B CYTL1 CLPSL2 SCARF2 CIMIP5 DUSP18 OVCA2 GPT2 RPGRIP1 CRISPLD2 DEPDC1 SBF1 MORN2 ARHGEF19
TOMM40L NAT2 LYST RIPOR1 DIMT1 OR8H1 PSMB8 THSD7B FBN1 ABHD17C COL1A2 ANKMY1 MYF6 WNT9A ADCY7 ABCC4 WDR38 CLEC4G KCTD19 PDE3B OR1J1 MRPL44 DGKI PIAS4 PRG2
DUT KLHL30 NHLRC3 C1QTNF12 IFI16 IKZF4 NUP93 GIGYF2 ACBD3 SCN3B SEMA4C OR52I2 PCDHA7 KRT79 KYNU ZNF605 FNDC3B RFC2 PSMD14 ST6GALNAC3 HAUS5 FEZ2 CARMIL1 UBD OR5AR1
ZIC3 PROZ SACK1C DHX40 VAX2 CYBA TFAP2C SLCO2B1 COPG1 AGXT2 FEN1 UTP15 ADARB1 NTNG2 IDO2 NUDT22 TEX56P HOXB4 HEPACAM2 STXBP6 SLFNL1 CCAR1 ARL6IP1 TMC7 SLC6A20
C1orf50 ADAP2 TKFC MED12 NOP58 PABPC4L RNASE12 SEMA4A CCDC136 GPR141 CENATAC ABHD13 GOLPH3L WDR11 ELL TKTL1 FYN ZNF335 GJB2 KPTN CHD8 SHC1 TRIM11 PLAG1 NT5C3B
PPAT THRAP3 PPRC1 ADAMTS3 LAT COPS8 PRDM6 OSMR SUSD5 PTPN3 RGS16 SIPA1L3 ACER2 SCUBE2 TNFAIP6 DCTN1 SPATS2L DNAJC5B SDHAF2 OR51D1 WNT5A CTDSPL2 TMEM202 PRKCE KIF16B
KLF2 CDC37 TTC28 TRIM32 CPXM2 UGT2A1 GLIS1 EMG1 DYDC1 GSE1 GRN HNRNPC ELP4 ADRA2B MPI CTTN GSTM5 SEPTIN14 SHISAL1 SAA2-SAA4 AP1G2 CTSA RTTN TRIM55 KYAT1
TADA1 CTRC RPP40 PDP1 IFT57 PSMD6 CHDH DRAXIN CPED1 ATF7 DAB2 SYK SUGT1 PNKP ARPC5L DPH1 JDP2 TLCD2 NWD1 HSPH1 TROAP SHOC1 SNIP1 EYA4 NSL1
CD300A ZFAND1 MCAT TASOR OR52J3 GNGT2 ZNF292 SEPTIN5 TIAL1 HP NYX MLST8 C1orf185 AP1S2 PPP1R21 NT5E CHST6 SHISA2 DMRTB1 LRRC7 SPRED2 IFIT2 ARSI COL1A1 KATNA1
CYSLTR2 NEK8

Low expression (706):
CLCC1, HM13, IL6, LSM10, ACACB, HCK, ETFDH, BTK, C1orf115, EPB41L5, SMPX, PPIH, AKR1D1, TRARG1, SNRPD3, HACD1, SLC17A2, GPR6, ADM, KRTCAP2, C20orf96, GYS1, OR52D1, DAND5, ROS1,
LSG1, GATAD1, ITPKC, SUPT3H, BIRC5, YES1, HAT1, UBXN7, PIGF, YARS2, KATNBL1, MKKS, LYRM9, TMEM185A, CC2D1B, HMGXB3, PRMT3, ARMCX5, RHBDF1, HYPK, ANKUB1, HS3ST2, MRPL18, ACTBL2, VEPH1,
GIMAP4, CEP41, FUT4, ARPC2, ODF2L, CHIA, GPRIN2, ITGA2B, MAGEA11, AFF1, KICS2, HSD3B2, ABHD2, BEAN1, SLC25A36, CYP24A1, RPS6KA6, MAEL, STX17, EBNA1BP2, RIIAD1, ZBTB21, LDLRAD4, LRRC18, PCYT1B,
PLEKHF2, CHODL, B3GAT3, PHYKPL, RHOF, TRMT1L, TLX2, PRSS37, ZSWIM3, APOC2, DNAH6, IFIT1, IRF8, SLC7A5, NDUFA7, SEPTIN3, ARID3A, GASK1A, FGGY, WWP2, FBXO27, NDUFC2, PRKAR2A, EMILIN3, LRIT1,
AVL9, PFKFB3, SFTPA1, HDAC4, FANK1, TCF15, CXCL16, NPFF, CIMAP1C, KCNQ5, SPATA16, SLC44A3, AARSD1, F10, ISG20, SLC38A7, MEP1A, CEPT1, NDUFAF7, NANOS2, IMPA2, BPI, EDEM1, DCAF10, DEPDC7,
MINAR1, H2AC15, OR1D2, CETN3, UMOD, SH3RF1, ATG2A, NSUN6, TBC1D23, CHST10, TCP11L1, MMP11, DRC2, FOSB, PLA2G4A, SLC25A31, PHF8, NANP, DPH7, ZNF208, MUC13, CASK, ZKSCAN8, HOXB6, RNASEH1,
MSH2, UBL5, SIRT4, TSPAN15, MFSD12, CUL5, GHRH, XPC, ADAMTSL2, OLIG3, PCDHGA2, RASA2, RNF19B, GSX2, PMEPA1, CYB561D2, TMEM117, GSTA3, SLC23A3, GOLGA5, SPATA18, BBS5, POPDC2, SIT1, PLAAT1,
TRMT11, RPP14, GPR180, CFAP58, PDE6B, SP8, HSD17B10, TMEM255B, SERPINF2, FASTKD2, CLYBL, LSM3, ANAPC13, DHRS9, RIPK3, CIMAP1D, C10orf88, EFHC2, MMP7, FSD2, RIOK1, HOXB13, CSGALNACT2, TNK1, TWIST2,
RRP12, ST6GALNAC4, SUOX, SALL3, ATG12, IGLON5, GPR55, CCDC93, FRG1, PTGR1, PHB1, ALPK2, MAP3K19, FABP3, PRKAB1, CHST4, ATG16L1, CSPP1, EVA1B, BCL2L12, CABLES1, GUCY1B1, RETREG1, IPO5, APOM,
C22orf23, KIF12, PROK2, EPS8L1, MKRN3, RAMAC, EPPK1, FAM184A, MOSPD2, PPP1R2, CFAP68, CRIPTO, EFHD2, MRPL37, SGCA, WDPCP, ZC3H8, PRSS50, PSMD13, TMED3, PYCR2, CYP17A1, CEBPE, CEP295NL, RAG2,
KLHL29, RAB7A, ATAD2B, NRBP1, MPHOSPH9, GALNT7, SLC33A1, CCDC122, L3HYPDH, ARL6, BRI3, IDUA, WEE2, MGARP, SRR, MRPL54, BLOC1S1, TXNDC11, TIGD4, PATL1, PPP2R2B, CYP26B1, CAPN3, CDC34, PIGK,
SNX31, ZFP36L2, TUBGCP6, NIT2, IQCJ, C1orf74, ZNF879, TNPO1, SLC7A13, EBI3, NMB, MIEN1, RGS20, PIK3C2A, RIOX2, CDCA2, RPS2, AVIL, PLA2G2C, IGF1, PCSK9, OSGEPL1, ANKS3, SHQ1, BIN3,
SPOUT1, SYCE1, RALB, ROPN1L, DHX35, PFDN1, MRPL9, ONECUT2, WDCP, CASC3, LRRC27, SPEF1, RUBCNL, C10orf90, PCNP, CMC2, USP5, GLTPD2, CDC16, GUCY2D, TPP2, DND1, ATG7, UBE2T, WDR55,
CREB3, FOSL1, TYW3, PLA2G6, NAGK, RBIS, LYPD4, CCDC32, SH3PXD2A, MRPL46, CRYZ, SERAC1, SDF2L1, MRPS2, STK11IP, LOC728763, SLC18A3, SLC35D2, LAT2, OXTR, KLK14, FTMT, LOC101928991, USO1, SRL,
CUL4A, MGMT, GTSE1, SKIC3, KDM4D, MEGF8, PYY, MARCO, COX6B1, MRPS23, GUF1, PTDSS1, TMEM121, TMEM231, TAS2R16, NME5, ASB9, COLEC10, NTN3, PRKRA, SNX6, TBC1D2, CCDC83, TADA2A, PNMA2,
ARHGAP26, GOLGB1, LRRC72, CELA2A, CRYBG2, SMIM14, SLC5A7, CPNE3, BFSP1, CAND2, CD226, ZNF579, CDK5RAP1, IPO13, ZNF804B, DEPP1, PATL2, SPRR1A, SEBOX, DENND3, SEL1L, LOC81691, NAPRT, NUDCD3, DCUN1D4,
ZSCAN10, UTS2R, WFS1, VPS4A, NOL4, FBXO44, AADACL4, CASR, PILRB, NAPA, IHO1, ZNF688, HOXB1, LMLN, IKBKG, ME2, MED18, SLC25A32, PGAP3, DNAJB14, MPL, USP35, LEO1, CALR3, ZNF592,
PTP4A2, TADA2B, ZNF346, ZNF395, SPON2, RPP30, CPNE1, PCMTD1, CCNH, CHAF1B, EXOG, SOSTDC1, ALDH16A1, UTP14A, TMEM132C, SMIM5, MSH4, ISG15, ADH1C, ACTL6A, NRM, MCM3AP, RPS27A, TEX264, IFT74,
GALNT4, FAM81B, ATPSCKMT, MTMR6, METTL23, PHRF1, ANKRD61, NDFIP2, CFAP300, ZNF408, OGDHL, LMX1B, GPR75, SPRYD4, C17orf58, INSL5, SH2D7, MYH14, APOBR, TMEM50A, WDR20, DRC10, PLET1, SNRPD2, RPP21,
PAK1IP1, TMC3, FASTKD4, TAPBPL, PLAAT5, HUNK, MRPL43, DOK1, PKD2L2, AAR2, TLR8, ITFG2, COL9A1, CISD2, ADAM19, SLC47A1, FAM135A, CPTP, GKAP1, TCEAL7, MRGPRX2, NOP9, TMEM260, GALNT1, TMA7,
CD320, SLC24A4, SPMIP10, PARPBP, KDM5D, FHAD1, USP1, RASSF2, PDCD6, LOC728637, FOLR2, ORMDL3, XIRP2, PDLIM2, FAM107B, DRAM1, GPR61, CAV2, GRHL2, TEX22, EMC6, ZFAND2A, NSUN4, RBKS, RAX,
VWC2L, MBD3, ZNF385B, MSLN, RRAGA, ACBD5, KREMEN2, DNAJC25, SRGAP3, PARD6G, DERA, CNTD1, FDXR, RAB3B, NPB, VDAC1, PSMA5, CCDC191, KIAA1217, NRAS, INHBA, HMCN1, KRT18, SEC24A, PANX1,
CCDC18, ZBTB24, C9orf72, PNLIPRP1, FPGS, TEFM, PRKAG1, SPCS2, SCARA5, ANXA7, CLEC5A, RAD50, H2BC10, SLC35F6, VDR, PSEN2, TTC21A, OAS1, RINL, CFAP20, LPCAT1, HOXC13, DUSP9, EPB41L1, ATP6AP1,
SNX10, S100A9, GSTM3, DIAPH1, SLC5A11, FIBP, CXorf65, STAMBPL1, TARM1, ZW10, ODAD2, QNG1, SPATA31G1, AGBL4, RFXANK, NPR3, SRD5A3, NOM1, H1-3, LRRC8D, ASH1L, ENY2, RPUSD4, EEF1E1, PPCDC,
RHBDD3, DACH2, VCPKMT, HSP90B1, PUDP, SLC30A5, EVX1, RIDA, ZNF260, NME2, BIRC2, MED30, DNAAF5, SH3YL1, MLF1, CDCA7, SLAMF7, EEA1, UQCR10, LAIR1, FAM170B, MYOZ1, RARS1, CYB5D1, PARP4,
GLI1, NCAPG, KRT17, FRMPD4, NDUFB4, BOC, AKR1B1, SLC26A2, BBOX1, C11orf52, SLC71A1, CREBZF, VWA5A, USP9X, PPP2CA, ZSCAN22, LHFPL1, ENTPD5, PTCHD1, SLITRK4, TMEM220, LGALS1, DENND4A, ENOX2, PIK3CG,
ABCA7, BPIFB1, ZNF799, NCOA2, FBXL18, BPNT2, HSPA4, BBS7, ACP1, SYDE2, NHLH1, TIGD3, ST8SIA5, TRPM6, TICRR, MYH10, MRPL22, KHSRP, METTL14, MPP4, RTL5, SGSM3, PAFAH1B3, MGAM, CDK2AP1,
ELAC2, CD300C, DIP2C, ZNF628, SYNC, SCAMP3, FLRT1, HSD17B14, TSTD2, ARHGEF28, MYPN, CROCC, FTCD, EIF4ENIF1, COPS6, MYBPC1, COG5, TAS2R40, DNAAF11, DEGS1, LENG1, MCM4, RADIL, RRAGC, ITGB1BP1,
FCRLA, TRAF1, HOXB5, FCF1, TIMM21, SLIT2
